Organism: Homo sapiens
Source: Enrichr library Rare Diseases AutoRIF ARCHS4 Predictions
Set type: genes associated with a disease
Resource: https://amp.pharm.mssm.edu/geneshot/

Genes (200):
TMEM131L, RYR1, PRKDC, UBR2, SMCHD1, INSYN2B, TXLNB, TRRAP, MYBPC1, PRPF8, PIK3R6, SLC12A1, SMG1P1, MYL1, MYOM3, MYH8, HERC1, PPM1A, BTAF1, CDC42EP3, MACF1, USP25, WNK1, RNF169, TMEM72,
CA3, SOS2, ZC3H11A, AHNAK, ZFP91, ASPM, RP11-766F14.2, PCNX1, KDELR3, CYS1, FBN1, TACC1, IGF2R, UTRN, DDX17, CLCNKA, EPG5, IRF4, INCENP, ASB2, MYADML2, SRRM2, SCN4A, ATP11B, ANKRD33B,
TMEM131, LUM, BLTP1, KCNJ1, NSD2, ITPR2, MYF6, MYH9, SORL1, DOCK2, TBX15, DNAJC13, TNNT3, GVINP1, SP1, UMOD, AP000769.1, PKHD1, HTT, DOCK5, OBSCN, KAT6A, NSD1, SLC22A6, TRAPPC10,
SLC34A1, USP34, REV3L, DCN, ROCK1, PTP4A2, SYNE3, ALDH1L2, TPM2, CH17-472G23.4, TMEM14EP, MYCBP2, DCAF6, UBR4, UBR3, HNRNPU, IKZF2, CFLAR, BICRAL, CLCNKB, RIC1, USP24, ASXL2, HIVEP2, GLS,
MED13L, BLK, DCAF12, TEAD1, SNX29, MFAP5, MED13, TASOR2, TCF20, ELL2, MBNL1, CEP350, TTR, AQP2, ATM, KMT2C, ERBIN, CNOT1, TLN1, SACS, TTN, ZBED6, ATP2A1, GCG, STK4,
DDR2, NUP153, WDFY4, RNF213, PCGF5, STAG1, MYPN, VWA8, DOCK11, CTSK, XIRP2, RBM15, SVIL, SRCAP, FAM120A, TRIO, TM4SF4, GXYLT2, SSH2, CDH16, PRRX1, PDS5A, NEK7, NR3C1, EPYC,
WDR26, FKBP9, MARCHF8, ANKRD28, MYOZ1, UBR5, CDH11, TNNI2, PLEKHA2, SMC4, NIN, CLMP, SMG1, HUWE1, LYST, OGT, PROB1, PAX5, NR2C2, VPS13C, SLC22A8, ITGBL1, ZBTB38, CCDC80, CASQ1,
SMG1P3, KLHL41, TRIP12, ATL3, HIPK3, PPP1R3A, TNNC2, CACNA1S, LMNB1, LNPEP, CDK5RAP2, NEB, BIRC6, AKAP13, SLC22A12, PPP1R3C, PCNT, SETD7, USP13, EPB41, SMARCA2, DDI2, FYCO1, NUP210, SLK

Set: Florid cemento-osseous dysplasia
